MicroRNA MIR25/92 family
Homo sapiens, HGNC gene groups

References: PMID:15136036, PMID:24212931, PMID:24394541.

Identifier: HGNC group 1705
Parent terms: subgroup of MicroRNAs (MIR)

Members (5):
MIR25, MIR92A1, MIR92B, MIR92A2, MIR363
